# secretion of lysosomal enzymes

Organism: Sus scrofa
Source: Gene Ontology annotations
Aspect: biological process
Evidence codes: IBA biological aspect of ancestor

The controlled release of lysosomal enzymes by a cell.

Genes annotated directly (1):
- NAGPA (N-acetylglucosamine-1-phosphodiester alpha-N-acetylglucosaminidase): involved in, IBA

Identifier: GO:0033299
Parent terms: is a protein secretion
